Organism: Homo sapiens
Source: Harmonizome dataset HMDB Metabolites of Enzymes
Set type: metabolite
Association: protein-metabolite associations by manual literature curation
Measurement: association by literature curation

Genes (34):
- LPL (lipoprotein lipase)
- CPT2 (carnitine palmitoyltransferase 2)
- CES1 (carboxylesterase 1)
- LIPG (lipase G, endothelial type)
- CPT1B (carnitine palmitoyltransferase 1B)
- DGAT2 (diacylglycerol O-acyltransferase 2)
- CPT1A (carnitine palmitoyltransferase 1A)
- LIPF (lipase F, gastric type)
- SLC27A1 (solute carrier family 27 member 1)
- PNLIPRP1 (pancreatic lipase related protein 1)
- APOB (apolipoprotein B)
- APOA5 (apolipoprotein A5)
- PNLIPRP2 (pancreatic lipase related protein 2 (gene/pseudogene))
- MOGAT3 (monoacylglycerol O-acyltransferase 3)
- MTTP (microsomal triglyceride transfer protein)
- APOA4 (apolipoprotein A4)
- APOA1 (apolipoprotein A1)
- PLB1 (phospholipase B1)
- LIPC (lipase C, hepatic type)
- CD36 (CD36 molecule (CD36 blood group))
- MOGAT1 (monoacylglycerol O-acyltransferase 1)
- MOGAT2 (monoacylglycerol O-acyltransferase 2)
- PNPLA4 (patatin like domain 4, phospholipase and triacylglycerol lipase)
- LIPA (lipase A, lysosomal acid type)
- PNLIP (pancreatic lipase)
- MGLL (monoglyceride lipase)
- P4HB (prolyl 4-hydroxylase subunit beta)
- APOC3 (apolipoprotein C3)
- APOE (apolipoprotein E)
- DGAT1 (diacylglycerol O-acyltransferase 1)
- PNPLA3 (patatin like domain 3, 1-acylglycerol-3-phosphate O-acyltransferase)
- LIPE (lipase E, hormone sensitive type)
- CETP (cholesteryl ester transfer protein)
- CEL (carboxyl ester lipase)

Set: TG(24:1(15Z)/18:3(9Z,12Z,15Z)/22:5(7Z,10Z,13Z,16Z,19Z))
Link: http://www.hmdb.ca/metabolites/HMDB52298
